Amenorrhea
Homo sapiens, DisGeNET, curated associations

UMLS: C0002453
Class: Finding

Associated genes (6):
- CPB2 (carboxypeptidase B2): score 0.30; CTD; 1 papers
- CYP17A1 (cytochrome P450 family 17 subfamily A member 1): score 0.30; CTD; 1 papers
- CYP19A1 (cytochrome P450 family 19 subfamily A member 1): score 0.30; CTD; 1 papers
- FSHB (follicle stimulating hormone subunit beta): score 0.30; CTD; 1 papers
- POR (cytochrome p450 oxidoreductase): score 0.30; CTD; 1 papers
- PRL (prolactin): score 0.30; CTD; 1 papers
